Organism: Homo sapiens
Source: Harmonizome dataset Tabula Sapiens Gene-Cell Associations
Set type: cell type
Association: gene-cell type associations by differential expression of gene across cell types
Measurement: gene expression by RNA-seq

Genes (100):
SLC2A5 OLIG2 HAMP PADI2 CCL3L1 CCL4L2 INSIG1 PALD1 NLRP4 MOBP RGS1 BHLHE41 SLC1A3 SGK1 OTUD1 TNFRSF1B LPCAT2 FCGBP KCNQ3 VENTX SCIN HAVCR2 CCL3 TFRC HLA-DRB1
HLA-DQA1 RHBDF2 IGSF21 FCGR2A ITGAX DENND3 EBI3 IFI30 PLEK CLEC5A FGL2 FCER1A APOC2 CSF1R SLC11A1 THBS1 CXCL16 TNIP3 TMIGD3 IL4I1 ATP8B4 SIGLEC10 OGFRL1 ARHGAP22 CX3CR1
EGR2 PAPOLG CCR5 OLR1 SH2B3 INHBA IL18 SERPINB9 MS4A4E TMEM52B GPR183 CCL4 DNAH17 SLC16A10 RNASET2 C5AR1 C5AR2 ADORA3 HLA-DPA1 GNA13 ZMYND15 HES6 ABL2 CD86 GPR84
P2RX7 LAIR1 DSE TM6SF1 CIITA CD74 INAFM2 C3AR1 SEMA6B HLA-DRA CLEC7A CTSB HLA-DMB CD68 ADAM28 ACSL1 GPR34 ENTPD1 FNIP2 EPB41L2 HMOX1 CD300A CD83 TTYH2 RNASE6

Gene set: Eye-microglial cell
microglial cell from eye associated with CL_0000129 (Tabula Sapiens)
